Galactose epimerase deficiency
Homo sapiens, Enrichr library Rare Diseases AutoRIF Gene Lists

Set type: genes associated with a disease
Resource: https://amp.pharm.mssm.edu/geneshot/

Genes (132):
ABO, ABR, ACADM, AGA, AKR1B1, AKT1, ALG9, AMBP, AMH, ANG, ANKAR, ANXA1, APC, APOA1, APOB, ARC, ATF4, B4GALT7, BAD, BAMBI, BIRC3, BMP15, BOLL, BTC, C2,
C3, C6, CA2, CAD, CASP1, CASP3, CAST, CCL4, CD109, CD4, CD82, CD9, CEACAM5, CIT, COIL, COLQ, CTNS, CYBA, CYP19A1, DDIT3, DLD, EPB41L1, EPB41L2, EPCAM, FAS,
FASLG, FOXE3, FRY, G6PD, GAL, GALE, GALK1, GALM, GALP, GALT, GAN, GAR1, GEM, GK, GLIPR1, GPI, HBA1, HMOX1, HP, HSP90AA1, HSPA5, ICAM1, IDS, IL11, IL11RA,
IMPA1, INA, KIT, LPO, MAF, MAL, MAP1B, MARCO, MARS1, MGAT1, MTHFR, MTOR, MYC, NCAM1, NES, NODAL, NOS2, NOX1, NPC1, OTC, PAH, PDK1, PDPK1, PGC, PGM1,
PITX3, PMM2, POLE, POLK, POMC, PON1, POR, PRKCG, PTH, RAN, RPE, S100A8, SCD, SELL, SEMA7A, SHBG, SLC25A13, SPARC, SPR, SRC, SRI, ST8SIA2, TERT, TF, TG,
TNF, TOP2A, TTL, TYR, UBC, VIP, VIT
